Disease: status asthmaticus
Species: Xenopus laevis
Database: Alliance of Genome Resources disease annotations
Description: An acute asthma that is characterized by an acute episode with a progressive severity that is poorly responsive to standard therapeutic measures, regardless of disease severity or phenotypic variant.
Identifier: DOID:9362
Synonyms: Asthmatic Crises; Asthmatic Crisis; Asthmatic Shock; Asthmatic Shocks; asthma with status asthmaticus; severe asthma attack
Parent terms: is a acute asthma
Evidence codes: IEA electronic annotation

Associated genes (4):
- il1b.L (interleukin 1 beta L homeolog): marker via orthology, IEA based on IL1B (Hsa)
- il1b.S (interleukin 1 beta S homeolog): marker via orthology, IEA based on IL1B (Hsa)
- mpo.L (myeloperoxidase L homeolog): marker via orthology, IEA based on MPO (Hsa)
- mpo.S (myeloperoxidase S homeolog): marker via orthology, IEA based on MPO (Hsa)
